# PMC5895607-41388 2017 42 MOESM4 ESM.xls-geneNames-Extended Data 3 Gene List Of SRC-1 Targets Which Contain STAT1 Binding Motifs From LY2 Cell RNAseq Data SRC

Organism: Homo sapiens
Source: Enrichr library Rummagene kinases
Set type: gene sets mined from supplementary tables of open-access papers
Resource: https://rummagene.com/

Genes (1337):
ZMYND8, COL9A2, GOLGA4, DMPK, ZNF506, CCDC200, CRISPLD2, MAGEA4, BRCC3, TENT5C, RIC1, MFNG, FOXN2, LARP4B, RRM2, TMEM212, ANKRD35, AKAP11, IDUA, PTCHD1, NRK, STAT2, OPA1, SYCP2, SEMA3A,
FKBP5, SETDB2, GPR180, PXDN, CORO2A, SLC9A2, NAA16, GPBP1, EEF1AKMT2, PCDHGA5, BMPR1A, DOCK1, PCP4L1, STYK1, SLC34A1, LARP7, KLF11, CEP57, DDX21, GOLIM4, WDR35, LAMA5, IFIT3, BAG2, SLC34A3,
TMEM63B, LARP4, RNF168, CNTNAP1, UGT1A1, KIFC3, SLC7A8, PAWR, GTF2IRD2, PRP4K, SUSD3, DNAH2, NFE2L2, NINL, UBA6, CNNM2, SH2B1, WWP1, TEX14, ETV4, RUFY3, ZBTB41, PIF1, BOD1L1, SCIN,
MAT1A, SLC5A8, ATAD3C, NFYB, GRIN1, NCOA1, SULT1A1, SREK1, AKR1B15, EFCAB3, MTPAP, BCAR3, DENND2B, DAPK2, TEAD1, S100A14, TNFSF9, HCN3, UBR1, NAA25, CHST11, KLF5, CSPG4, TEX15, LAMP3,
DNA2, PDCD4, KMT2E, MFAP3L, FBXO36, RNF213, CCDC6, CENPQ, GBP1, RBM24, MNS1, UTP23, UGT2B28, KLK1, SLC46A3, CENATAC, ROM1, SBNO2, NET1, MYO9A, FCHO2, GLI1, TMC5, DNAH8, ZGRF1,
PPP1R3C, TLK1, LHB, ANKRD22, KCNA7, SAMD10, NCAM1, MTR, VPS50, PIP4K2A, PAX8, UNC13A, FMNL3, SSX7, TUBD1, TBC1D8, LPP, SERPINE1, ZC3H13, CAVIN4, PRSS53, PSG1, L1CAM, PHF11, GEN1,
CCSER2, TMPRSS11E, ZNF251, SLC25A16, KYNU, GNB3, TTC14, CCAR1, GAL3ST4, HIVEP2, MERTK, NCOR2, PBLD, UGT2B4, RILPL1, PCGF5, PSG8, AIFM2, ADAMTS1, HDAC6, MAGEA2B, MX2, SPRN, CCDC15, DGAT2,
IGFBP5, SEC23IP, PRPF3, RCBTB1, HMOX1, PLEKHA7, SPAG4, LGALS3BP, NAMPT, CCNYL2, IQGAP1, ASB9, EEA1, MAPK15, PLS1, UGT1A4, RGS11, PRPF18, RSBN1L, TAF1D, TRIL, NAA15, PCDHGA6, LACC1, APOL6,
VWA8, PPTC7, CFAP58, KCNMB3, DSP, RIF1, GRAMD4, NEDD4, PDE8A, MLKL, WDR75, NFIA, FOSB, TNRC6B, BCAP29, SULT1A4, BIRC3, RAP1GAP, CNTRL, ADCY7, GPX2, MET, WAC, RBMS2, OSBPL7,
ERI2, SPTY2D1, PER2, ABCC6, TSPAN18, PLIN4, DICER1, ITGB2, FABP6, RFNG, GCC2, MST1R, DNASE1, GOLGB1, ZCWPW1, IFT80, ABCC2, HAUS3, NPR3, USP40, ANO9, KIDINS220, SHOC2, ZNF711, SUDS3,
FAM76B, CCNYL3, SLC6A6, APPL2, TRPS1, XAF1, CCDC73, JMJD1C, FLRT3, CEACAM19, CEP126, TDRD1, STX19, EIF5B, PPIP5K2, IYD, EGR1, SHPRH, ATAD1, SSX2, TFAP2A, ADAMTSL3, ZC3H12A, FBXL8, MED4,
RHBG, UGT1A7, CCDC186, ACAP3, RASEF, MAGEA8, ABCC9, MAB21L3, STMN3, ASPM, ANKMY1, HCFC2, GABRG2, OSTM1, RUMY3, UGT1A9, MAN2C1, SP100, TRPM7, TBC1D31, RHEBL1, SSX5, ASAP1, ARID4B, LNX2,
SYNGAP1, PZP, TSPAN14, ARHGAP21, CBX2, BAIAP3, ANP32E, NRP1, IL6ST, PLCH1, SLC12A7, ICE1, RSF1, DPY19L4, SMC4, NEK1, ANXA3, MLXIP, SLC26A1, TMEM92, TIMP2, BRCA2, ANKIB1, MAGEA9, KIAA1549,
MTREX, IMPA1, LXN, PLEKHN1, DET1, SUPT20H, SKIDA1, SPOPL, SMIM14, CATSPER2, ZDHHC17, TENM3, APC, USP6, ALDH1A3, CYP1B1, NAPEPLD, TPP2, KIF5B, ECM1, LRRC69, IL16, LUC7L3, SNED1, UHRF2,
COL11A1, CYSRT1, ANO5, ZNF490, REC8, ERBB4, MAP3K8, SYT15B, YME1L1, KLF4, PCSK4, XRCC4, UGDH, EPHX1, ZNF716, CYP2A13, SMARCA1, BACH1, PADI3, SYT1, LRP8, FKBP7, IPMK, ANKRD13A, DHX58,
CUL3, SPTBN5, CEP152, ASCL1, ZFC3H1, LRP2BP, SHD, GFRA2, MPHOSPH9, TMTC4, CSGALNACT2, THOC2, ZNF281, PTAFR, THAP2, DGKD, ECHDC3, KMT2C, CHML, CPLX2, KMT5B, PCLO, DST, TPMT, SPSB1,
PSG4, C2CD3, CEP55, CEP135, POU6F2, ZC3H11A, NHLRC2, ADCY4, TNFSF10, MAGEA10, TPM4, IRS4, GBF1, SLC12A2, RB1CC1, PARP4, NCAM2, PARP12, MUC1, KPNA3, ANKRD26, STX1B, PIK3CA, ARHGEF10, FGD6,
FLT3, BNIP3, HTR2B, MTRF1, CENPF, PTER, ESYT2, CEP70, PUM3, USP31, SCNN1B, CLIP4, RSRC2, DNHD1, CATSPER4, SNRNP48, ERCC6, SLC35B3, NEURL1, TRIM14, PDE8B, CREB5, ATAD3B, IFT74, LHX1,
L3HYPDH, BORA, TRIM33, SLC23A1, ADAM8, MUC6, TMEM131L, POU2F1, CPT1A, ZNF880, IFITM1, ILK, TCTN2, LAMC2, USP12, FBXW10B, NTN4, IFI27L1, ASRGL1, CYP2A6, RAB8B, CSTL1, EXOC6, LAMB1, ZBED5,
FRMD4A, ZNF638, SCYL2, KRT16, CSRP2, ERGIC2, ZNF117, FILIP1L, LYPD3, TRIM68, SEC63, SERHL, PEG10, DTX3L, ELK4, ADCY6, MMRN2, MX1, DCUN1D2, KTN1, UGT2B15, ZNF608, MPP3, N4BP2L2, DDX46,
UAP1L1, DGKH, PITX3, LIMS1, TANK, CSAD, PSMB9, CARD9, RND3, ZNF512, DNAJC12, KIAA0825, ANKRD23, CRAT, PKP1, NR4A1, DCST2, SMC3, TGFBR3, IFI44L, LGALS1, MOB3C, PON2, C5, MYSM1,
SPAG17, ADAMTS20, U2SURP, NBEAL2, UBE2L6, SIRT1, FNDC3A, CENPU, CEACAM1, ATP8B3, DIAPH2, DNAJC2, ADAMTS7, AGAP1, EDN1, IRF7, CPEB3, DOCK11, TULP2, UGT1A10, SLC15A2, PPP1R13L, PHKG1, PRODH, BLM,
SDHAF3, BCCIP, CCDC59, FAM114A1, FBXL6, HMMR, ATAD5, SECISBP2L, STARD9, IKZF3, MDGA1, ZNF735, KIRREL2, SMARCA2, IKZF5, FZD5, SHLD2, CLCF1, ZNF722, ZMAT1, PXN, TRIP13, COL18A1, TENT5B, GALNT6,
PCDHGB8P, SSX9P, SSPN, LSMEM1, ITGB4, DUSP19, RUMY1, KCNAB2, IGFALS, BLTP3B, SLC23A3, FAM217B, GLIS2, R3HCC1L, TGDS, PDS5B, PLD1, SLC16A7, ECT2, JPH2, SDK2, CLMP, RIPK3, MAGEA11, KIF18A,
COL26A1, BRWD1, TMPRSS9, COMTD1, NECTIN1, ODR4, MAN1A1, ZNRF2, PIK3C2A, SASS6, SLC35A3, ZNF708, NIPBL, CDK6, ARHGAP11A, GPALPP1, SANBR, CCPG1, PLAUR, RUFY2, PTEN, USP16, SEMA4G, PCDHGA9, NEIL1,
ZC3H15, HSPA2, PANX2, ROCK2, UGT2B7, TPM2, CGB1, RB1, AKR1C3, SUGT1, CDC14C, LYN, ZMYM5, ATAD2B, EID3, SLC26A6, UNKL, VWA2, ABCC3, CASP8AP2, ZWILCH, FRA10AC1, OSBPL8, PPIL4, PLOD3,
IKZF2, WAPL, RREB1, CHRM1, ATP6V1C2, EHBP1L1, TRIM56, RAD18, FAM110C, FAM13B, S1PR3, CUEDC1, ZNF728, ATXN2, ATM, PSG9, MCMDC2, SCRN3, AMT, SBNO1, RNF17, ME1, SH3BP4, NRBP2, CYP2A7,
CENPK, ELF5, ATP2B1, KIF13A, NEK3, GNB4, SEC31B, NEDD1, IWS1, ZKSCAN1, UGT1A8, ZCCHC8, CCNT2, YOD1, SYNJ2, TXLNB, DMTF1, CBR3, RBAK, PNISR, UNC13D, COBLL1, SSX1, PYROXD2, KDM4C,
CIRSR, BRCA1, RGS14, SLC7A11, PML, FADS2, ADHFE1, KATNAL1, TBK1, ADGRE5, RPS6KB1, OBI1, ARHGAP33, CUTC, SH3BP2, ANKRD49, TRIM6, ZIC5, SYNPO, MYO5C, DYNC2I1, CEP290, CHUK, EMC2, ASF1A,
AKR1C1, RHOQ, YEATS2, KMO, TMEM181, WDR97, SLC6A14, CLIP1, RFTN2, NOXA1, ITGB1, ESF1, DOC2A, INPP5F, PVRIG, CEACAM5, EPHA2, UPF2, PARP8, SYT15, MPZL2, TUBB3, MITD1, PLEC, TRIM3,
RAPGEFL1, DNAJB4, CGB8, CEBPZ, SHC4, OTX1, ESPN, CTTN, LTB4R, MAGEA12, ZNF595, TMEM237, MYPN, MEGF6, KNTC1, FAM13A, TTYH1, KEL, CPNE7, HPX, ITSN2, SARDH, FAR1, CYP4F3, SLTM,
LRRCC1, ANKZF1, BCAN, ITPRID2, DONSON, OAS3, ULK1, GATM, ZMIZ1, SEC24C, USP47, TSPAN15, MNMIP1, RAD50, ADGRE2, DIAPH3, ZNF280C, LTB4R2, CKAP2, PMS1, PRRG4, PLEKHA6, XRCC2, ELAPOR2, SP140L,
CDC42EP3, CUL4A, ZFYVE27, CTR9, NEB, CROT, SENP7, MBTD1, MCF2L, ODF2L, MAGEA9B, ACBD7, CDC14B, PLTP, KIF20B, ATR, AHNAK, FAM149B1, FKBP11, SYNM, CDK18, DBF4, KHDC4, CYBRD1, TRIM29,
GRAMD1C, UBLCP1, ATXN1, ABCB6, LMO7, IRS1, CBY2, NMD3, DAGLA, LATS2, VEZT, PAQR6, ZNF90, TBC1D15, CWC22, ACSS1, ITGB7, FTL, PTPN12, PLK4, SENP5, GABPB2, MYO1E, TRPV4, USP34,
ZNF718, TULP4, MKI67, SPRY4, NTSR1, KANSL1L, FKBP14, KCNIP2, PIKFYVE, ATE1, PDZD2, SCAF4, DHTKD1, AKR1C4, SGCE, ITGA2B, STAG3, UGT2B11, TRAPPC11, CAPN12, PLOD2, PLA2R1, HDAC4, ARAP2, HNRNPU,
NRCAM, TNFSF15, LMBRD2, GJB2, MLLT10, BLK, SLC9D1, SCAMP1, PARP14, CCDC150, SECTM1, MASTL, RGS17, HNRNPH3, KCNA1, IGSF9B, NDST2, EIF3A, CFLAR, SRXN1, RHPN1, APOL1, IFIT1, GPX3, MAGEA6,
AKAP9, UGT1A5, LCA5L, P2RY10, DNAJC3, HMGN5, CGB5, SYNPO2, ATP2B4, NPC1L1, MYBPC3, MICALL2, MBNL2, MIOS, KRCC1, OXR1, CGB2, CD82, DYNC2H1, ARL5B, DNAJC13, SLC48A1, PTDSS2, USPL1, CBLL1,
PIDD1, PPP1R12B, SSX8P, CAB39, NANOS1, CPNE8, ITM2A, BMPR2, SULT1A2, RUMY2, BCAM, TRHDE, MAP3K2, REL, PLXNB3, STARD13, USP32, IL7, PDE4D, IFI27, ATXN7L1, MAFG, MTMR6, GBP3, CCDC18,
FBXO30, CDH8, BRD10, LEPR, SETD7, NPY1R, TMEM255B, DNAJC10, WBP4, NT5DC3, ACAP2, SSX4, ZBED6, CCN2, SLC37A1, LRRFIP1, DUSP4, SMARCAD1, LCOR, MAGEA2, MAP3K1, CBLL2, SLC39A8, SLC15A3, HSPA14,
CEACAM6, TMEM123, TASOR2, ZMIZ2, CAMSAP2, EP400, ITSN1, PILRB, LENG8, DIP2A, DENND4C, PNN, BLTP1, ZDHHC6, ARID4A, LYRM7, CYP19A1, FZD7, SYT8, NOC3L, KIAA0319, ARHGEF38, IFIT1B, CSTF2T, BLNK,
SLF1, LRRK1, SSX2B, TINCR, NKTR, ST3GAL4, CCP110, UBL3, PLCB4, USP37, PRKD3, CNTN1, MUC2, PNPLA7, CD44, NUDT13, ELMOD2, HECTD2, CYP2E1, CDC37L1, RIGI, UGT2B10, NMI, CLHC1, PSG6,
IFIT2, MTMR11, UTP14C, YES1, EBF4, RAD9A, POC1B, SYNJ1, ASB13, RAB18, TNS1, FZD4, ZNF292, TUBA3D, DZIP3, BIN1, STX1A, ANKRD10, OBSCN, DEK, HELLS, GALNT7, PDE4C, OVGP1, ANKRD61,
GLIPR1, UBR3, PTPRJ, ITPRID1, PLCB2, SNX16, NES, STRN, CEP120, HIVEP1, ACY3, CMPK2, AKR1C2, ACBD5, TBC1D12, CPAP, MGLL, OTOGL, PSG3, MAGEA1, CHD2, JAKMIP3, BTAF1, SLK, STAM,
DNAH14, CWF19L2, EMP1, TULP1, BNIPL, RGS20, APOL2, ACP7, CHAMP1, FBXO45, MCM8, GBP2, TRIM37, TMEM106A, NOP58, TFAM, TET1, PIAS2, E2F7, GPC2, PKD1L1, ZNF732, ALS2CL, FANCM, RBMS1,
PCDHGB2, GTF2IRD2B, TPR, ENAH, RBM26, ZNF12, PPP1R9A, DLG1, HOOK3, STOX2, CREBZF, ZNF600, ARHGAP32, SRPK3, NUP153, DCLRE1A, ATG9B, VPS13B, CLDN12, BDP1, ADAM9, CAPN13, DCLK2, HSPG2, ALDH3B1,
IL6R, MYCBP2, ABCA7, GIPR, FAM219A, TUBGCP3, PNKD, KRIT1, HIBCH, ANKAR, PSG7, OAS2, GOLGA7B, PAN3, PSME4, UGT1A6, APAF1, HS6ST2, CORT, LCTL, ABCD1, PPP1R12A, SRFBP1, ACOT11, TMEM87B,
RIC3, MYOF, NCKAP1, OTUD4, CLCN5, PERM1, RET, SSX4B, VPS36, SULT1A3, ZC3H6, CEP295, FBXW10, ZNF726, SIKE1, METTL15, GCLC, PLA2G3, AFF1, SH3RF2, SLC12A9, PARP9, LRRC58, RPAP3, BARX2,
PNPLA8, ABHD2, DIP2C, SAMD8, ATP13A3, PPP4R3B, PCDHGA1, CCNJ, SMAD2, UPF3A, SACK1A, DDX60, MIER3, MEIOC, CENPE, SBK3, TUB, IFITM3, ERAP1, SSX3, UGT1A3, IFIH1, ZC3H11B, RAPGEF3, TMEM45B,
ANLN, ANK3, SMOC1, IFI44, CGB3, PLEKHA1, MTBP, COL5A1, ATP11A, MYADML2, IKBKE, GATD1, KCNC3, CTSK, BRIP1, UACA, LIN7C, ATAD3A, TMEM41B, LMNTD2, GULP1, OLFML2A, OGA, NHLRC3, DHX29,
SPDYA, ZNF679, CDK17, PADI2, PEX1, CEP83, F7, PRRG2, PPP2R1B, PHTF1, PLA2G4F, RDX, PDE4B, KIF14, TMPRSS6, CCNYL1, CAPN8, CCDC166, PLXND1, KCNH5, SOX13, SLC16A4, ZNF486, AKR1B10, WDR72,
SP140, SLITRK6, POGLUT3, DNAJC21, ZNF518A, ZNF248, ABCB4, PGM2L1, BIRC6, RSKR, RAB11FIP2, INTS6, KRR1, TRPM2, DUSP5, SMC2, UTP14A, SERHL2, HECTD4, SLF2, SERINC4, TMTC3, CGB7, ACSL3, MAGEA3,
TMEM40, CAST, GPT, CEACAM7, FAM111A, DCPH1, CADPS2, ZNF493, MPP7, SSB, RESF1, METTL15P1, SYNPO2L, MPHOSPH8, GRIK4, EPHA4, TUBA4A, UCHL5, KANK1, UGT2B17, EMB, PLCL1, TNK2, TNKS2, SH2D5,
IGF1R, ADD3, B3GNT3, LFNG, TUBA3C, CHRNB4, RANBP6, ELOVL6, TRIM66, SOX8, PIBF1, RUMY4, SSX6P, SMC5, ALPL, SLC5A6, KPNA7, DDX55, HAT1, NCKAP5, MLLT3, AGER, GLDN, NPAT, ATF6B,
IFI27L2, SLC25A40, LRRC14, HERC4, LRP1B, MGAT4A, LIN54, NDRG3, PUS7, RIPOR3, NLRC5, OAS1

Study: PMC5895607
